TG(15:0/20:3(5Z,8Z,11Z)/18:3(9Z,12Z,15Z))
Homo sapiens, Harmonizome dataset HMDB Metabolites of Enzymes

Link: http://www.hmdb.ca/metabolites/HMDB43330
Set type: metabolite
Association: protein-metabolite associations by manual literature curation
Measurement: association by literature curation

Genes (34):
- PNLIP (pancreatic lipase)
- PLB1 (phospholipase B1)
- SLC27A1 (solute carrier family 27 member 1)
- P4HB (prolyl 4-hydroxylase subunit beta)
- LIPE (lipase E, hormone sensitive type)
- APOC3 (apolipoprotein C3)
- DGAT1 (diacylglycerol O-acyltransferase 1)
- LIPA (lipase A, lysosomal acid type)
- PNPLA3 (patatin like domain 3, 1-acylglycerol-3-phosphate O-acyltransferase)
- CES1 (carboxylesterase 1)
- CETP (cholesteryl ester transfer protein)
- PNLIPRP2 (pancreatic lipase related protein 2 (gene/pseudogene))
- APOA4 (apolipoprotein A4)
- PNPLA4 (patatin like domain 4, phospholipase and triacylglycerol lipase)
- LIPF (lipase F, gastric type)
- APOA5 (apolipoprotein A5)
- MTTP (microsomal triglyceride transfer protein)
- CPT1B (carnitine palmitoyltransferase 1B)
- LIPG (lipase G, endothelial type)
- MOGAT3 (monoacylglycerol O-acyltransferase 3)
- APOB (apolipoprotein B)
- CEL (carboxyl ester lipase)
- PNLIPRP1 (pancreatic lipase related protein 1)
- MOGAT1 (monoacylglycerol O-acyltransferase 1)
- CPT2 (carnitine palmitoyltransferase 2)
- CD36 (CD36 molecule (CD36 blood group))
- MOGAT2 (monoacylglycerol O-acyltransferase 2)
- APOE (apolipoprotein E)
- DGAT2 (diacylglycerol O-acyltransferase 2)
- APOA1 (apolipoprotein A1)
- MGLL (monoglyceride lipase)
- LIPC (lipase C, hepatic type)
- LPL (lipoprotein lipase)
- CPT1A (carnitine palmitoyltransferase 1A)
